GO term: cell wall organization
Species: Candidozyma auris
Database: Gene Ontology annotations
Description: A process that results in the assembly, arrangement of constituent parts, or disassembly of the cell wall, the rigid or semi-rigid envelope lying outside the cell membrane of plant, fungal and most prokaryotic cells, maintaining their shape and protecting them from osmotic lysis.
Identifier: GO:0071555
Synonyms: cell wall organisation; cell wall organisation in other organism; cell wall organization at cellular level; cell wall organization in other organism; cellular cell wall organisation; cellular cell wall organization
Parent terms: is a external encapsulating structure organization; is a cell wall organization or biogenesis
Child terms with annotated genes: fungal-type cell wall organization (10); cell wall disassembly (3); cell wall assembly (1)
Aspect: biological process
Evidence codes: IEA electronic annotation

Genes annotated directly (2):
- B9J08_004410: acts upstream of or within, IEA
- B9J08_001901: acts upstream of or within, IEA

Further genes annotated to more specific terms (10):
B9J08_000614 B9J08_005473 XOG1 B9J08_001242 B9J08_003480 B9J08_002109 B9J08_004783 VAN1 CAS5 PMR1
